Disease: HIDEA syndrome
Species: Homo sapiens
Database: Orphanet rare diseases and associated genes
Description: A rare genetic multiple congenital anomalies/dysmorphic syndrome characterized by profound intellectual disability, hypotonia, coarse facial features, strabismus and impaired visual fixation, hypermobility of interphalangeal joints, contractures in the elbow joints, and pes planovalgus. Seizures and episodes of aggressive behavior during sleep have also been reported.
Identifier: ORPHA:436141
Parent terms: is a Multiple congenital anomalies/dysmorphic syndrome-intellectual disability; is a Genetic multiple congenital anomalies/dysmorphic syndrome-intellectual disability; is a Syndromic genetic disorder with strabismus; is a Syndromic disorder with strabismus

Associated genes (1):
- P4HTM (prolyl 4-hydroxylase, transmembrane): disease-causing germline mutation(s), PMID:35908151
